# abnormal hair follicle orientation

Organism: Mus musculus (genes given as human orthologs)
Source: Harmonizome dataset MPO Gene-Phenotype Associations
Set type: phenotype
Association: gene-phenotype associations from phenotyping studies of knockout mice
Measurement: association by various assays depending on phenotype

misaligned hair follicles; hair follicles that do not orient in a typical pattern (Mammalian Phenotype Ontology, MP_0000383)

Genes (15):
ADAM17, C8orf44-SGK3, CELSR1, CTSV, CUX1, EGFR, ETS2, FOXE1, FZD6, KSR1, PKP3, SHH, TGFA, TRPV3, ZDHHC21

Link: http://www.informatics.jax.org/searches/Phat.cgi?id=MP:0000383
